Organism: Mus musculus
Source: singleCellBase
Tissue: Brain

Markers, PMID 30096314 (1):
- Vtn (vitronectin)

Markers, PMID 31043743 (1):
- Rgs5 (regulator of G-protein signaling 5)

Markers, PMID 31043743 (1):
Rgs5

Markers, PMID 31551601 (2):
Cldn5, Kcnj8

Markers, PMID 31768071 (1):
- Kcnj8 (potassium inwardly-rectifying channel, subfamily J, member 8)

Markers, PMID 32109414 (1):
- Pdgfrb (platelet derived growth factor receptor, beta polypeptide)

Markers, PMID 32295886 (2):
- Pdgrfb
- Rgs5 (regulator of G-protein signaling 5)

Cell type: Pericytes, Brain
Papers: Molecular Architecture of the Mouse Nervous System | Childhood cerebellar tumours mirror conserved fetal transcriptional programs | Single-cell transcriptomic profiling of the aging Mouse brain | Stalled developmental programs at the root of pediatric brain tumors | Caloric Restriction Reprograms the Single-Cell Transcriptional Landscape of Rattus Norvegicus Aging
